Organism: Homo sapiens
Source: DSigDB
Evidence: ChEMBL activity

Targets (2):
- EGFR (epidermal growth factor receptor)
- ERBB2 (erb-b2 receptor tyrosine kinase 2)

Compound: Lapatinib
